Organism: Homo sapiens
Source: TargetScanHuman 8.0
Method: default predictions from seed matches in 3' UTRs; a lower score predicts stronger repression

Cumulative weighted context++ score -0.4 or lower (10):
AC114546.1, CXCL13, EIF2D, FZD3, GRIN2B, LINC03047, MAP3K2, MAPKAPK5, SMIM15, SYCP1

Score from -0.4 to -0.2 (44):
AC079341.1, ACSM2A, ACSM2B, ANK3, ARAP2, BCAT1, BDH2, BMPR1A, CLPX, DNAJC8, DSPP, DUS3L, DUT, FHIP2A, FOXN2, FUT8, GABRA4, GMFB, GPR37, HNMT, HOXB2, INSM1, IRF8, LIN7C, MOB1A,
MXD1, NIT2, PID1, POC1B-GALNT4, PRKAA2, PSPH, RHBDF2, RPS6KB1, SCN2A, STK17B, SUCLA2, SUMO2, THEMIS, TOB1, UBE2B, UBE2K, UBE2R2, UHMK1, ZDHHC13

Score weaker than -0.2, or not scored (899):
ABCC1, ABCC2, ABI2, ABRAXAS2, AC140061.12, ACAP2, ACSBG1, ACTR3, ACVR2B, ADCY5, ADGRG7, AFF1, AFG2A, AFG3L2, AFTPH, AGFG1, AGO3, AGPAT5, AGPS, AHSA2P, AIDA, AK3, AKAP1, AKAP5, AKIRIN1,
AKT3, ALG11, ALG14, ANKRD12, ANKRD28, ANO2, ANO6, ANTXR2, AOPEP, AP5M1, APBB2, APTX, ARCN1, ARFGEF1, ARHGAP22, ARHGAP26, ARHGAP42, ARHGAP5, ARIH1, ARIH2, ARK2N, ARMC10, ARMC8, ARMH4, ARPC2,
ASAP3, ASB7, ASXL3, ATAD2, ATG7, ATL1, ATP1A2, ATP2B4, ATP5MC3, ATP5MF-PTCD1, ATP6V0E1, ATP6V1C2, ATP8A2, ATP9A, ATXN7, ATXN7L3B, AZIN1, B3GAT2, BACH1, BAHD1, BAZ2B, BBIP1, BCAR3, BCL11B, BCL2L11,
BET1, BICD2, BLMH, BLTP3B, BMP2K, BMP5, BMPR2, BNC2, BPTF, BRINP2, BRWD3, BSND, BTBD3, BTD, BTF3, BTRC, BZW1, C1QTNF3, C21orf91, C2orf69, C4orf46, C6orf62, CA1, CA5B, CAB39L,
CABS1, CACNG2, CADM1, CADM2, CADPS, CALB1, CAMLG, CASK, CASP9, CAST, CAVIN4, CCDC144A, CCDC171, CCDC186, CCDC30, CCDC80, CCND2, CCNDBP1, CCNF, CCNT2, CCZ1B, CDC42, CDC42BPA, CDC50B, CDC50CP,
CDC5L, CDC73, CDK14, CDK5R1, CDK6, CDKN1B, CDKN2AIP, CDR2L, CELF1, CELF3, CENPK, CEP41, CEP57, CGNL1, CHD9, CHERP, CHIC1, CHMP4C, CHRM3, CHST2, CHSY1, CHSY3, CHURC1, CILK1, CISD1,
CISD2, CKAP4, CLDN1, CLK4, CLLU1, CLSTN2, CLVS2, CMC1, CNKSR3, CNOT7, CNTN4, CNTN5, CNTNAP1, CNTNAP2, COBLL1, COL6A6, CPD, CPEB2, CPEB3, CRAMP1, CREB3L2, CREBBP, CREBRF, CREG2, CSNK2A1,
CTDSPL2, CTNS, CUL3, CXXC5, CYB5R4, CYCS, CYLD, DARS1, DAZAP2, DCAF10, DCLRE1C, DCP1A, DDR2, DDX3X, DDX42, DDX52, DEK, DENND5B, DGKH, DHODH, DHX40, DHX9, DIRAS2, DIXDC1, DKK1,
DLC1, DMD, DNAJB4, DNAJC27, DOCK3, DPP9, DSN1, DSTN, DTD2, DUSP13B, DUSP7, DYNLL2, DYNLRB1, EAF1, EDA, EED, EFEMP1, EHF, EIF1AX, EIF2B2, EIF2S2, EIF3A, EIF4E, EIF4E3, EIF5,
EIF5B, ELAPOR2, ELF1, ELK4, ELOVL6, ELP2, EMP2, ENPEP, EP300, EPC1, EPC2, EPN2, ERCC6L, ERI1, ERI2, EXD1, EXT2, FAM114A2, FAM117B, FAM120A, FAM124B, FAM13A, FAM161A, FAM168A, FAM193B,
FAM204A, FAM216A, FAM229B, FAM241A, FAR1, FASTKD2, FBXO47, FBXO48, FECH, FGF2, FGF5, FGF7, FHL5, FICD, FIGN, FKBP14, FMC1-LUC7L2, FNDC3A, FNDC3B, FOXD1, FOXK1, FOXK2, FRMD4A, FRMD4B, FTO,
FUT9, FXR1, G2E3, GARRE1, GCC2, GCLM, GCNT4, GDF6, GFPT1, GFRA1, GID4, GINM1, GIPC2, GJA3, GK5, GLIPR1, GLP2R, GLRX2, GNAI1, GNAZ, GOSR1, GPATCH2L, GPCPD1, GPR12, GPR183,
GPR65, GPR85, GRIA2, GRIN3A, GTF2A2, GTF3C2, GYPA, HAS2, HCN1, HELZ, HEMK1, HERPUD2, HIF1A, HMGB1, HMGN5, HNRNPA0, HNRNPC, HNRNPR, HNRNPU, HNRNPUL2, HOOK1, HOOK3, HPSE, HUNK, HYCC1,
HYCC2, ICMT, IDS, IFT74, IGF1, IGF1R, IGSF10, IGSF11, IGSF3, IL2, IMPG2, ING2, INO80D, INTS2, INVS, IPO5, IRS1, IRX2, ITGA6, JAG1, JAG2, JCAD, JMY, JPH3, KAZN,
KBTBD7, KCMF1, KCNB1, KCNJ15, KCNK13, KCTD16, KDELR2, KDM7A, KHDRBS3, KIAA0087, KIAA0408, KIAA1328, KIAA1614, KIF3A, KLB, KLF12, KLF7, KLHL11, KLHL23, KLHL24, KLHL31, KMT5A, KMT5B, KNDC1, KPNA1,
KPNA6, KRR1, KRT77, LAMP1, LAMP2, LAMTOR5, LARP4B, LCOR, LDHAL6A, LETMD1, LGALS8, LHFPL2, LHX4, LIN7A, LINC02898, LMAN1, LMBR1, LMO3, LNPEP, LOX, LPGAT1, LRATD1, LRP12, LRRC10B, LRRTM3,
LUC7L2, LVRN, LYSET, MACC1, MAFG, MAML2, MAN1A2, MAP2, MAP4K3, MAP7, MAPK1, MAPK1IP1L, MAPK6, MASTL, MBD2, MBD5, MBLAC2, MCFD2, MCTP1, MDFIC, MDGA1, MEIOC, METTL21A, METTL24, MEX3A,
MEX3B, MFAP3L, MFSD6, MIB1, MIER1, MIP, MITF, MLLT3, MMAA, MMAB, MME, MON2, MORC1, MORC2, MOSMO, MOSPD1, MPLKIP, MPP3, MRPS10, MSRB3, MTCL3, MTDH, MTF1, MTMR3, MTMR6,
MTSS2, MXI1, MYPN, MYT1, MYT1L, NAA15, NAA35, NAA40, NADK2, NARS1, NASP, NBEAL1, NCBP2, NCBP3, NCKAP5, NCOA4, NDFIP2, NDN, NDRG3, NDUFB9, NECAB1, NEDD4, NEGR1, NFAT5, NHLRC2,
NHSL3, NIPSNAP3B, NKAP, NKX2-1, NLE1, NMT1, NOG, NOL4L, NPR3, NR4A2, NR5A2, NRG2, NRL, NSD1, NSG2, NUCKS1, NUDCD2, NUP155, NUP35, NUP37, NUS1, NXPH1, NYAP2, OCIAD2, OCLN,
ODF2L, ONECUT2, OSBPL3, OSBPL8, OSER1, OTUD4, OTUD6A, OTULINL, OXSR1, PABPC1, PAK3, PAK5, PAK6-AS1, PALD1, PAN3, PANX1, PAPPA2, PAQR3, PARD3B, PARG, PARVA, PAX5, PBX1, PCDH17, PCDHA1,
PCDHA10, PCDHA11, PCDHA12, PCDHA13, PCDHA2, PCDHA3, PCDHA4, PCDHA5, PCDHA6, PCDHA7, PCDHA8, PCDHA9, PCDHAC1, PCDHAC2, PCSK1, PDCD10, PDCD4, PDCD6IP, PDE10A, PDE12, PDE3A, PDE3B, PDE4D, PDGFA, PDGFC,
PDK3, PDP2, PDS5A, PDS5B, PEG10, PEG3, PGGT1B, PGM3, PHC1, PHF21A, PHIP, PHLDA3, PIAS2, PIGF, PIGV, PIK3CA, PIK3R3, PKNOX1, PLEK, PLEKHA3, PLPPR4, PLXDC2, PMEPA1, POFUT2, POLH,
PP13439, PPIP5K2, PPM1B, PPP1CC, PPP1R12A, PPP1R12B, PPP1R15B, PPTC7, PRDX6, PRKCA, PRPF40A, PSD3, PSMD11, PSMD12, PSMD5, PSME3, PSPC1, PTAR1, PTCD1, PTCHD1, PTEN, PTGES3, PTH, PTPN11, PTS,
PUM2, PURB, PXDC1, PYGO1, QKI, QTMAN, RAB11A, RAB11B, RAB21, RAB29, RAB2A, RAB3IP, RAB41, RAB4A, RAB6A, RAD18, RAD23B, RAD54L2, RAPGEF4, RB1CC1, RBFOX1, RBFOX2, RBM26, RBM38, RBM7,
RBMX2, RDH10, REL, RELCH, RFC1, RGPD4, RGPD6, RGS22, RILPL1, RIMOC1, RIMS2, RIOK3, RNF11, RNF125, RNF170, RNF181, RNF216, RNF217, ROCK1, RORB, RORC, RP1-170O19.20, RP11-10A14.4, RP11-422N16.3, RP11-625H11.1,
RP11-770J1.4, RPA3, RPRD2, RPS15A, RPS6KA3, RRAGD, RSBN1L, RSPH10B, RSPH10B2, RSRC2, RSU1, RUNX1T1, S100PBP, SACK1B, SALL1, SAMD12, SAMD4A, SAMD8, SATB1, SBNO1, SCAF8, SCD, SCN9A, SCOC, SDC2,
SEC31B, SEC61A1, SEC62, SEC63, SEM1, SENP6, SENP7, SEPTIN7, SERAC1, SERINC3, SESN3, SESTD1, SETD9, SGMS2, SGPP2, SH3PXD2A, SH3RF1, SHANK2, SHOC2, SHPRH, SIPA1L3, SKIC3, SKP1, SLAMF6, SLC10A6,
SLC16A10, SLC16A9, SLC17A8, SLC22A15, SLC22A23, SLC23A2, SLC26A4, SLC30A7, SLC30A8, SLC35A3, SLC35D1, SLC39A14, SLC5A12, SLC9B2, SLF2, SLITRK4, SMAD2, SMAD6, SMARCA5, SMC3, SMIM12, SMIM8, SMLR1, SMNDC1, SMPD3,
SMURF2, SNAP25, SNAPC3, SNRNP48, SNX18, SNX2, SNX27, SNX30, SORT1, SOX11, SP3, SP4, SPAST, SPPL2A, SPRYD3, SPRYD7, SPSB1, SPTLC2, SPTSSA, SREK1, SRGAP2, SRI, SRPK1, SRPK2, SRSF10,
SRSF9, SSBP3, SSH1, ST13, STAG2, STON2, STOX2, STRN, SULT1C2, SUZ12, SYAP1, SYT10, SYT11, SYT6, SYT7, SYTL3, TBC1D12, TBCEL, TCF21, TDRD15, TEAD1, TENM1, TENT4B, TERF1, TERF2,
TFAP2A, TFAP2B, TFDP2, TGFBR2, THRB, TICAM2, TIGD7, TIPARP, TLN1, TLR3, TMBIM6, TMCO1, TMED2, TMED4, TMED7, TMED7-TICAM2, TMED8, TMEM132B, TMEM151B, TMEM167A, TMEM168, TMEM170B, TMEM183A, TMEM184A, TMEM184C,
TMEM218, TMEM236, TMEM242, TMEM35A, TMF1, TMOD1, TMTC1, TNIK, TNKS2, TOMM6, TOP2B, TPR, TPRG1, TRAF7, TRAPPC8, TRHDE, TRIM67, TRIP4, TRPC1, TRPM7, TSC22D2, TSPYL1, TTBK2, TTC13, TTPA,
TULP4, TUT4, TXNIP, UBAC1, UBE2Q2, UBE2W, UBQLN2, UBR2, UBR3, UBXN7, UGGT1, UNC45B, UPF1, USF2, USP37, VAPB, VCF1, VEZT, VGLL3, VPS26B, VPS37A, VPS53, VSIG10, VXN, WAC,
WDR44, WIPF2, WIPI2, WNK3, WNT4, WNT7A, WTIP, WWC3, XIAP, XPOT, XRCC5, YAF2, YIPF6, YY1, ZBTB10, ZBTB20, ZBTB21, ZBTB34, ZBTB39, ZBTB7A, ZBTB8A, ZBTB8B, ZC3H11A, ZC3H18, ZC3H6,
ZCCHC14, ZCCHC24, ZCCHC4, ZDBF2, ZDHHC23, ZFAND3, ZFP36L1, ZFP36L2, ZFYVE16, ZIC5, ZKSCAN3, ZNF281, ZNF385A, ZNF449, ZNF592, ZNF608, ZNF644, ZNF652, ZNF70, ZNF706, ZNF710, ZNF81, ZNF831, ZZZ3

microRNA family: miR-186-5p (seed AAAGAAU)
Members: hsa-miR-186-5p CAAAGAAUUCUCCUUUUGGGCU
